# hsa-miR-4649-3p

Organism: Homo sapiens
Source: Harmonizome dataset TargetScan Predicted Nonconserved microRNA Targets
Set type: microRNA
Association: target gene-microRNA associations predicted using nonconserved miRNA seed sequences
Measurement: association by computational motif search

Genes (777):
TTLL11, ZNF33B, AP1M1, GID8, NPY1R, ANKRD40, ZBED4, PATJ, ZNF761, CPT1B, TXNL4B, RRP36, DNAJC19, EN1, MCRS1, OMD, TLCD3A, BUB1B, ZNF557, FAM90A7, ANKRD34C, KRTAP24-1, SGSM2, S1PR2, DCP1A,
CLEC5A, NUDT12, GTF2H3, STOML1, ZDHHC3, NETO2, CCR5, BAZ2B, LCP1, TREM1, STAU2, WDR27, ZBED2, PLIN4, KCNH8, KRTAP1-3, CPEB4, PPP1R3F, APOBEC3G, SEPHS2, CRACDL, FGF11, TMEM212, GPRASP1, RPL28,
C3orf52, TRIM37, MRGPRX3, PTPRCAP, TMEM161A, MAT1A, KLRF1, SLC46A2, MAP3K15, SORCS1, EPB41L4B, POLR2E, MRPS11, CCDC140, PIWIL2, KLHL2, BCL2L1, DOCK2, PXMP4, SLC16A9, FAM90A1, HNF4A, ZZEF1, AAK1, CYP2U1,
BRINP2, SIK1, GIMAP5, SLC2A4, CYBB, DAAM2, ZKSCAN7, C11orf21, PABIR1, CHD1L, ETV7, KHK, FUBP3, MLX, GIMAP1-GIMAP5, CCNO, VEGFB, ILF3, RIPK1, TNIK, GLE1, OPHN1, CHST15, GNAT1, NSUN2,
RAG1, ARHGEF6, GAB4, STRADA, LY9, LYN, HEPHL1, GATM, ASB16-AS1, VAC14, SLC26A9, EPS15, LHFPL2, THAP8, RAB9B, DNAJB2, NXF1, REEP3, CYCS, IL6R, KCNK2, KCNK7, MAN1B1, PAPPA2, PLSCR3,
SLC39A3, CAMKV, ARHGAP42, C9orf57, ALAD, BTBD18, CNTNAP3B, ERN2, MFHAS1, RAB40C, FN3KRP, AFAP1, UBE2L6, EPHA10, VSX2, INSL3, AGER, PEX5L, PIP5K1A, PPIE, TPRG1L, MYLK2, FAM3D, IL36G, SLC41A3,
WNT2, CCDC134, SCN4A, CCDC127, GLS2, ZNF71, MYO15A, MAGT1, BCL2L14, FCGR2A, ITPR3, C8G, IFT46, SCN5A, NAT9, RAP1GAP2, MRAP2, RAB36, DAPK2, EVPL, GPT2, KASH5, EFHC1, AKR7A3, SLC13A5,
CHLSN, RAI14, IL2RB, TRIM8, HMOX2, PDCD2, SUSD2, SARS2, SH3TC2, PPM1D, KCNJ18, SARM1, CD300LG, PROSER1, ANGPTL6, SPINT1, CDH3, MBOAT1, LYPD6B, HRH1, RIC8B, PDK4, ZBTB42, FAM3A, FRAT1,
TTN, C3orf80, KCNJ12, SDCBP2, MCFD2, MMADHC, TRMT10A, TREML2, CAMKK1, CCDC198, CSNK1E, TTYH2, ACE, GNB4, HCAR3, PRRC2B, FSTL3, EZH1, TBC1D20, AZIN2, ABHD4, RHOB, FUT1, DNAAF9, CEP164,
WDR76, GALNT4, LANCL2, MPV17, LSS, CNNM2, GALNT16, REEP2, RCN3, APOBEC2, CTCF, RFX7, MTUS2, MED27, RRAD, RBM23, SLC5A12, DTHD1, BID, TMEM268, BMP8A, SLC26A6, DIRAS1, SPDYA, SELENON,
PPM1F, ZNF491, POC1B-GALNT4, ENDOV, ODAD3, IL22RA1, ANKS6, TTC9C, LINC02898, TEX13B, UBQLN1, CDC42EP4, TNFSF10, HLA-DPB1, AKAP12, KAT6B, LEKR1, LOC100130451, ZNF564, MAGEA4, ERN1, FAN1, PCLO, ANKRD29, NHERF4,
AQP1, IQSEC1, RNF214, YPEL5, ICA1, ZNF765, HSH2D, TXNRD1, FUT2, TCAF2, HOXA1, EPHA5, RBFOX1, CCDC50, ARSI, HCAR2, ARRDC2, AJAP1, GPR132, TMEM33, PDPN, ZNF230, RB1CC1, CAD, SGO1,
FAM120C, GIMAP6, PARP11, PHLDB1, PIGS, BABAM2, GPR55, UNC93A, DPH6, ADAT1, COL12A1, KEAP1, IRAK4, STIMATE, TAF8, ZNF563, LAMTOR1, SENP7, CHRNA2, TOR3A, ZNF264, ZBTB10, AP3S2, DGCR6L, GREB1,
CLCN7, PEX2, PODXL, TTC7B, GLRA2, C1QTNF8, RIC3, FRA10AC1, PCM1, UHRF2, ARPIN-AP3S2, USB1, TTC23, TNR, TNN, XRRA1, CNKSR3, SGPL1, ALDH5A1, OR2F1, GALNS, C21orf58, ODF2L, ZNF598, PATE1,
PIK3R3, MFN2, AGPAT2, JAKMIP3, ENO1, JAK3, ITGA3, SLC25A34, VNN1, KRTAP3-2, POFUT3, CANT1, COX15, LYSMD1, DRC4, WHAMM, DZIP1L, ZFYVE27, CYYR1, ITPRIP, ZNF77, TBXT, PRUNE2, WDR73, VPS9D1,
TIMM29, RAD51, GTSE1, DHCR7, C19orf47, ANKRD54, ADGRG5, KATNIP, CDH12, TTC39A, BPGM, GFOD1, ATG12, GSTM4, DGCR6, HOOK3, EHD3, LRTOMT, PNMA3, GLYAT, CBX4, ZNF18, VIRMA, EPS8, RNF121,
OPRK1, PRKD1, HAUS6, TEX19, HDAC7, KIF3C, LORICRIN, RTKN2, TLX1, RAB13, USP2, WNT16, HDDC2, SMDT1, ZNF527, SLC25A29, SLC8A2, CLDN18, LRRC27, SPTLC2, BCL6, CD84, RADX, BOK, GPR88,
ZC3H4, CYP24A1, ATP6V1A, WDR25, KIAA0930, CRY2, NEUROD4, PDE8A, SCARA5, NRG1, NFX1, BMS1, CLDN2, MICA, NAALADL2, SLC18A1, TTC31, HOOK2, PFAS, NF1, SALL1, RIMS3, CCNF, BGN, TGM6,
ZNF627, SLC46A3, YPEL2, FLJ45513, SLC6A7, FAM50B, FOXP3, TDG, TOR4A, CAVIN4, DCAF8, MEGF8, PURG, AVIL, MTMR11, SUMO1, PTGS2, MSRA, SRXN1, GNG3, MCTP1, LOC100130357, GABRP, RNF185, RPL31,
TMEM233, PDGFRA, ATCAY, TMEM105, CYTH2, PRSS12, KRT73, YIF1B, PCIF1, INPP4A, CARD14, CDKN2D, ACTR2, IL10RA, RHO, PDCD1LG2, TRADD, CFAP300, KPNA1, RBFOX2, CALHM1, GPR155, CHURC1-FNTB, FAM217B, PPP1R3D,
TRIM9, NWD1, TNFSF14, ZXDA, ANXA8, MIF4GD, STMN1, ZNF784, COBL, IL5RA, KCTD7, ANXA8L1, OPALIN, CDC20B, ZNF541, SNX20, CPD, HMGA2, SECTM1, FNTB, CTRB1, ACBD3, IGHMBP2, GHITM, TDRKH,
HDAC8, MAGEE1, MALL, PLEKHG4B, MYOZ3, DDI1, PLA2G2F, BCL7B, ASPHD2, CACNA1G, RALGPS1, LTF, FMNL1, PEBP1, ULBP1, ZSWIM3, CSRP1, RPL15, THAP5, CHCHD7, DLGAP2, IGSF1, EMID1, ITGA4, TCP10L2,
PHF19, KRTDAP, EFNB3, DENND1A, KCNQ3, YWHAB, KBTBD4, ARID2, ANKRD6, PLA2G4C, KLHL4, PBXIP1, TP53TG3, NTSR1, APLNR, CACNA1E, HHLA1, RGR, DHX33, CCDC85A, ANKRD11, EPB41L4A, ZNF558, TM7SF3, TP53TG3B,
TP53TG3C, FIGNL2, ZSCAN2, PLEKHB2, MRPS27, CPSF7, SLC16A1, IL18BP, POLH, TMEM221, UQCR11, TMEM45B, IQCK, SLC66A2, GRSF1, FRMPD4, TET2, ITPK1, CCDC169-SOHLH2, ZNF395, FAM111A, SOHLH2, RAB11FIP1, ADAMTSL4, SNX22,
KMT5A, PI4KB, NRBP1, C17orf75, EMILIN3, ZSCAN29, MLC1, DSCR4, LYSMD4, KMO, DHRS3, AP1S3, PPAT, ADGRF1, UBL4B, RAPGEF1, STRN4, RGS1, CALHM5, PHF23, PLCB3, TUFT1, PLA2G3, NRP1, LPIN1,
ANO10, CLEC16A, INSM1, DYNLT5, ARMC1, KLRG2, ZMAT2, SV2A, ARMH3, ATPAF2, CMBL, COBLL1, SH3BGRL, IRGQ, SERPINB11, STMP1, ZFHX2, GLRX3, SIGLEC5, FRMD8, DELE1, CKAP5, ISLR, CARS1, SAP30BP,
RGL1, CIBAR2, STRIP1, GARIN5A, CLEC4M, PRAMEF1, NUP133, GAREM2, IL10RB, RAD52, RAD51B, CELSR2, CREB5, PDLIM2, QSOX1, C16orf54, VPS13A, CDC42BPB, TMPRSS4, UFD1, ITPKC, LRRC55, RAB32, XKR4, HEYL,
ZNF446, MGAT5B, ZNF705A, TBC1D1, FGF4, SHROOM3, IFT57, ZSCAN10, ELOB, ONECUT2, HTR1D, SEMA3F, ERICH4, TRAK1, U2SURP, MESP1, NFKBIL1, DRC8, P2RX6, TOR1B, ADGRA1, DSE, PSCA, ALDH3B2, AADAC,
CA4, SPOCK2, ADAMTSL5, ANKLE2, EPHA8, FCRL1, FCRL2, FAHD1, BAHCC1, SEMA5A, TSEN2, ZNF626, SELENOH, GSTM2, PRKACB, FCAR, BSND, ERMAP, PRR14L, DUSP16, LEPROT, QKI, KY, SCML4, ZNF709,
NKPD1, SLC36A1, PRAMEF14, DUOX1, SIM1, POLE, IQCH, BSN, ALPI, VGLL4, NOD1, PAQR4, CBFA2T3, BAGE, NR4A3, SLC24A2, PRPF8, AS3MT, SCG5, SLC4A8, DDX54, COG6, ZNF501, TMEM179, ANGEL2,
CLCC1, ASB15, ERC2, PPM1H, C1QTNF2, RTP1, F2RL2, CHRM1, GLT1D1, TMEM231, RAB3D, CDKAL1, HOXC9, LOC400736, SEMA6A, GSTM1, RASD2, CLPB, NAA80, ABLIM2, TMEM128, DAGLA, POU2AF1, ZNF548, TBC1D16,
COPZ2, CDH17

Link: http://www.targetscan.org/cgi-bin/targetscan/vert_70/targetscan.cgi?mirg=hsa-miR-4649-3p
